Synthesis of glycosylphosphatidylinositol (GPI)
Rattus norvegicus, Reactome, Enrichment Map gene sets

Identifier: R-RNO-162710.1
Note: members projected from human orthologs

Genes (15):
Dpm2, Piga, Pigb, Pigc, Pigf, Pigg, Pigh, Pigl, Pigm, Pign, Pigp, Pigq, Pigv, Pigw, Pigx
